GO term: cell wall biogenesis
Species: Schizosaccharomyces pombe
Database: Gene Ontology annotations
Description: A cellular process that results in the biosynthesis of constituent macromolecules, assembly, and arrangement of constituent parts of a cell wall. Includes biosynthesis of constituent macromolecules, such as proteins and polysaccharides, and those macromolecular modifications that are involved in synthesis or assembly of the cellular component. A cell wall is the rigid or semi-rigid envelope lying outside the cell membrane of plant, fungal and most prokaryotic cells, maintaining their shape and protecting them from osmotic lysis.
Identifier: GO:0042546
Parent terms: is a cellular component biogenesis; is a cell wall organization or biogenesis
Child terms with annotated genes: fungal-type cell wall biogenesis (38); cell wall macromolecule biosynthetic process (23); spore wall biogenesis (12); cell wall assembly (8)
Aspect: biological process
Evidence codes: IEA electronic annotation

Genes annotated directly (3):
- mpg1 (mannose-1-phosphate guanyltransferase Mpg1): involved in, IEA
- smi1 (beta-glucan synthase adaptor protein Smi1): involved in, IEA
- knh1 (KRE9-like protein): involved in, IEA

Further genes annotated to more specific terms (39):
SPOM_SPBC19C7.04C, ags1, bgs2, chr4, mok11, gas4, dcw1, mde10, anp1, gas2, chs1, dfg502, och1, cda1, mnn9, isp3, bgs4, pvg1, dfg501, gas5, pvg5, rgf1, bgs3, SPOM_SPBP23A10.11C, aah3,
mok12, gas1, exg1, rgf2, exg3, bgs1, pvg2, mok13, pck2, aah1, meu10, mug9, bgl2, mok14
